Mitochondrial 10kDa heat shock protein (HSPE1)
Therapeutic Target Database, clinical trial target

Gene: HSPE1
Synonyms: Hsp10; Earlypregnancy factor; Early-pregnancy factor; EPF; Chaperonin 10; CPN10; 10 kDa heat shock protein, mitochondrial; 10 kDa chaperonin
Class: Heat shock protein
Function: Together with Hsp60, facilitates the correct folding of imported proteins. May also prevent misfolding and promote the refolding and proper assembly of unfolded polypeptides generated under stress conditions in the mitochondrial matrix. The functional units of these chaperonins consist of heptameric rings of the large subunit Hsp60, which function as a back-to-back double ring. In a cyclic reaction, Hsp60 ring complexes bind one unfolded substrate protein per ring, followed by the binding of ATP and association with 2 heptameric rings of the co-chaperonin Hsp10. This leads to sequestration of the substrate protein in the inner cavity of Hsp60 where, for a certain period of time, it can fold undisturbed by other cell components. Synchronous hydrolysis of ATP in all Hsp60 subunits results in the dissociation of the chaperonin rings and the release of ADP and the folded substrate protein. Co-chaperonin implicated in mitochondrial protein import and macromolecular assembly.

Drugs by highest clinical status
Phase 1/2: XToll (modulator)
